NELFA (negative elongation factor complex member A) (part 1 of 4)
Homo sapiens, TFLink, small- and large-scale evidence

Targets (11158):
A1BG, AAAS, AACS, AAGAB, AAK1, AAMDC, AAMP, AANAT, AAR2, AARD, AARS1, AARS2, AARSD1, AASDH, AASDHPPT, AATF, ABAT, ABCA3, ABCA5, ABCA7, ABCA8, ABCB10, ABCB6, ABCB7, ABCB8,
ABCB9, ABCC1, ABCC10, ABCC3, ABCC4, ABCC5, ABCD1, ABCD3, ABCD4, ABCE1, ABCF1, ABCF2, ABCF3, ABHD1, ABHD10, ABHD11, ABHD12, ABHD13, ABHD14A, ABHD14A-ACY1, ABHD14B, ABHD15, ABHD16A, ABHD17A, ABHD17B,
ABHD18, ABHD2, ABHD3, ABHD4, ABHD5, ABHD6, ABHD8, ABI1, ABI2, ABITRAM, ABL1, ABL2, ABLIM1, ABLIM2, ABRACL, ABRAXAS1, ABRAXAS2, ABT1, ABTB1, ABTB2, ABTB3, ACAA1, ACAA2, ACACA, ACACB,
ACAD10, ACAD11, ACAD8, ACAD9, ACADM, ACADS, ACADSB, ACADVL, ACAP2, ACAP3, ACAT1, ACAT2, ACBD3, ACBD4, ACBD5, ACBD6, ACBD7, ACCS, ACD, ACER2, ACER3, ACIN1, ACKR2, ACLY, ACO1,
ACO2, ACOT13, ACOT2, ACOT6, ACOT7, ACOT8, ACOT9, ACOX1, ACOX3, ACP1, ACP2, ACP6, ACSF2, ACSF3, ACSL1, ACSL3, ACSL4, ACSM3, ACSS2, ACTB, ACTG1, ACTL6A, ACTMAP, ACTN1, ACTN2,
ACTN3, ACTN4, ACTR10, ACTR1A, ACTR1B, ACTR2, ACTR3, ACTR3B, ACTR3C, ACTR5, ACTR6, ACTR8, ACVR1, ACVR1B, ACVR1C, ACVR2A, ACY1, ACYP1, ACYP2, ADA, ADAM10, ADAM11, ADAM15, ADAM17, ADAM19,
ADAM22, ADAM9, ADAMTS1, ADAMTS14, ADAMTS17, ADAMTS3, ADAMTS4, ADAMTS5, ADAMTS6, ADAMTSL4, ADAMTSL5, ADAP1, ADAP2, ADAR, ADARB1, ADARB2, ADAT1, ADAT2, ADAT3, ADCK1, ADCK2, ADCK5, ADCY3, ADCY7, ADCY9,
ADD1, ADD2, ADD3, ADGRB3, ADGRD1, ADGRE2, ADGRE3, ADGRE5, ADGRF3, ADGRV1, ADH5, ADHFE1, ADIPOR1, ADIPOR2, ADISSP, ADK, ADM, ADNP, ADNP2, ADO, ADORA2A, ADPGK, ADPRHL1, ADPRM, ADPRS,
ADRM1, ADSL, ADSS1, ADTRP, AEBP2, AEN, AFDN, AFF1, AFF4, AFG1L, AFG2A, AFG2B, AFG3L2, AFMID, AFTPH, AGA, AGAP1, AGAP3, AGBL2, AGBL3, AGBL5, AGFG1, AGFG2, AGGF1, AGK,
AGL, AGO1, AGO2, AGO3, AGO4, AGPAT1, AGPAT2, AGPAT3, AGPAT4, AGPAT5, AGPS, AGRN, AGTPBP1, AGTRAP, AHCTF1, AHCY, AHCYL1, AHCYL2, AHDC1, AHI1, AHNAK, AHNAK2, AHR, AHSA1, AHSA2P,
AIDA, AIF1L, AIFM1, AIFM2, AIG1, AIMP1, AIMP2, AIP, AIRIM, AJUBA, AK1, AK2, AK3, AK4, AK6, AK7, AK9, AKAP1, AKAP10, AKAP11, AKAP13, AKAP17A, AKAP3, AKAP7, AKAP8,
AKAP8L, AKAP9, AKIP1, AKIRIN1, AKIRIN2, AKR1A1, AKR1B1, AKR1C1, AKR1C2, AKR1C3, AKR1D1, AKR7A2, AKT1, AKT1S1, AKT2, AKT3, AKTIP, ALAD, ALAS1, ALAS2, ALCAM, ALDH16A1, ALDH18A1, ALDH1A1, ALDH1A2,
ALDH1B1, ALDH1L2, ALDH2, ALDH3A2, ALDH3B1, ALDH4A1, ALDH5A1, ALDH6A1, ALDH7A1, ALDH9A1, ALDOA, ALG1, ALG10, ALG10B, ALG11, ALG12, ALG13, ALG14, ALG2, ALG3, ALG5, ALG6, ALG8, ALG9, ALKBH1,
ALKBH2, ALKBH3, ALKBH4, ALKBH5, ALKBH6, ALKBH7, ALKBH8, ALMS1, ALOX5, ALPK1, ALS2, ALYREF, AMACR, AMBRA1, AMD1, AMDHD1, AMDHD2, AMER1, AMFR, AMHR2, AMIGO1, AMMECR1, AMMECR1L, AMN1, AMOTL1,
AMPD2, AMPD3, AMZ2, ANAPC1, ANAPC10, ANAPC11, ANAPC13, ANAPC15, ANAPC16, ANAPC2, ANAPC4, ANAPC5, ANAPC7, ANG, ANGEL1, ANGEL2, ANGPT1, ANGPTL4, ANGPTL6, ANK1, ANK3, ANKEF1, ANKFY1, ANKH, ANKHD1,
ANKHD1-EIF4EBP3, ANKIB1, ANKLE2, ANKMY1, ANKMY2, ANKRA2, ANKRD10, ANKRD11, ANKRD12, ANKRD13A, ANKRD13B, ANKRD13C, ANKRD13C-DT, ANKRD13D, ANKRD16, ANKRD17, ANKRD18B, ANKRD22, ANKRD23, ANKRD24, ANKRD26, ANKRD27, ANKRD31, ANKRD33B, ANKRD34A,
ANKRD36, ANKRD36B, ANKRD37, ANKRD39, ANKRD40, ANKRD42, ANKRD46, ANKRD49, ANKRD50, ANKRD52, ANKRD54, ANKS1A, ANKS3, ANKS6, ANKZF1, ANLN, ANO10, ANO6, ANO8, ANO9, ANOS1, ANP32A, ANP32B, ANP32E, ANPEP,
ANTKMT, ANTXR1, ANTXR2, ANTXRL, ANXA1, ANXA11, ANXA2, ANXA2R, ANXA4, ANXA5, ANXA6, ANXA7, AOPEP, AP1AR, AP1B1, AP1G1, AP1G2, AP1M1, AP1M2, AP1S1, AP1S2, AP2A1, AP2A2, AP2B1, AP2M1,
AP2S1, AP3B1, AP3B2, AP3D1, AP3M1, AP3M2, AP3S1, AP3S2, AP4B1, AP4E1, AP4M1, AP4S1, AP5B1, AP5M1, AP5S1, AP5Z1, APAF1, APBA2, APBA3, APBB1, APBB2, APBB3, APC, APEH, APEX1,
APEX2, APH1A, APH1B, API5, APIP, APLF, APLNR, APLP2, APMAP, APOBEC3B, APOBEC3C, APOBEC3D, APOBEC3F, APOBEC3G, APOBR, APOC1, APOE, APOL2, APOL4, APOLD1, APOM, APOO, APOOL, APPBP2, APPL1,
APPL2, APRT, APTX, AQP10, AQP3, AQR, ARAP1, ARAP3, ARB2A, ARC, ARCN1, AREG, AREL1, ARF1, ARF3, ARF4, ARF5, ARF6, ARFGAP1, ARFGAP2, ARFGAP3, ARFGEF1, ARFGEF2, ARFIP1, ARFIP2,
ARFRP1, ARG2, ARGLU1, ARHGAP1, ARHGAP10, ARHGAP11A, ARHGAP11B, ARHGAP12, ARHGAP17, ARHGAP18, ARHGAP19, ARHGAP21, ARHGAP22, ARHGAP24, ARHGAP25, ARHGAP26, ARHGAP27, ARHGAP28, ARHGAP29, ARHGAP33, ARHGAP4, ARHGAP42, ARHGAP44, ARHGAP45, ARHGAP5,
ARHGDIA, ARHGDIB, ARHGEF1, ARHGEF10, ARHGEF11, ARHGEF12, ARHGEF17, ARHGEF18, ARHGEF19, ARHGEF2, ARHGEF25, ARHGEF37, ARHGEF38, ARHGEF39, ARHGEF6, ARHGEF7, ARHGEF9, ARID1A, ARID1B, ARID2, ARID3B, ARID4A, ARID4B, ARID5A, ARIH1,
ARIH2, ARIH2OS, ARK2N, ARL1, ARL11, ARL13B, ARL14EP, ARL15, ARL16, ARL2, ARL2-SNX15, ARL2BP, ARL3, ARL4A, ARL4C, ARL4D, ARL5A, ARL5B, ARL6, ARL6IP1, ARL6IP4, ARL6IP5, ARL6IP6, ARL8A, ARL8B,
ARMC1, ARMC10, ARMC2, ARMC5, ARMC6, ARMC7, ARMC8, ARMC9, ARMCX3, ARMCX5, ARMCX6, ARMH1, ARMH3, ARMH4, ARNT, ARPC1A, ARPC1B, ARPC2, ARPC3, ARPC4, ARPC4-TTLL3, ARPC5, ARPC5L, ARPP19, ARRB1,
ARRB2, ARRDC1, ARRDC2, ARRDC3, ARRDC4, ARSA, ARSD, ARSJ, ARSK, ART5, ARV1, ARVCF, ASAH1, ASAH2B, ASAP1, ASAP2, ASAP3, ASB1, ASB13, ASB3, ASB6, ASB7, ASB8, ASCC1, ASCC2,
ASCC3, ASDURF, ASF1A, ASF1B, ASH1L, ASH2L, ASIC1, ASL, ASMTL, ASNS, ASNSD1, ASPH, ASPHD1, ASPHD2, ASPM, ASPSCR1, ASRGL1, ASS1, ASTE1, ASTN2, ASXL1, ASXL2, ATAD1, ATAD2, ATAD2B,
ATAD3A, ATAD3B, ATAD5, ATAT1, ATE1, ATF1, ATF2, ATF3, ATF4, ATF5, ATF6, ATF6B, ATF7, ATF7-NPFF, ATF7IP, ATF7IP2, ATG10, ATG101, ATG12, ATG13, ATG14, ATG16L1, ATG16L2, ATG2A, ATG3,
ATG4A, ATG4B, ATG4C, ATG4D, ATG5, ATG7, ATG9A, ATIC, ATL1, ATL2, ATL3, ATM, ATMIN, ATN1, ATOSA, ATOSB, ATOX1, ATP10D, ATP11A, ATP11B, ATP11C, ATP13A1, ATP13A2, ATP13A3, ATP13A4,
ATP1A1, ATP1B1, ATP1B2, ATP1B3, ATP23, ATP2A1, ATP2A2, ATP2A3, ATP2B1, ATP2B4, ATP2C1, ATP5F1A, ATP5F1B, ATP5F1C, ATP5F1D, ATP5F1E, ATP5IF1, ATP5MC1, ATP5MC2, ATP5MC3, ATP5ME, ATP5MF, ATP5MF-PTCD1, ATP5MG, ATP5MJ,
ATP5MK, ATP5PB, ATP5PD, ATP5PF, ATP5PO, ATP6AP1, ATP6AP1L, ATP6AP2, ATP6V0A1, ATP6V0A2, ATP6V0B, ATP6V0C, ATP6V0D1, ATP6V0E1, ATP6V0E2, ATP6V1A, ATP6V1B2, ATP6V1C1, ATP6V1D, ATP6V1E1, ATP6V1E2, ATP6V1F, ATP6V1G1, ATP6V1G2, ATP6V1H,
ATP7A, ATP7B, ATP8A1, ATP8B1, ATP8B2, ATP8B3, ATP9B, ATPAF1, ATPAF2, ATPSCKMT, ATR, ATRAID, ATRIP, ATRN, ATRX, ATXN10, ATXN1L, ATXN2, ATXN2L, ATXN3, ATXN7, ATXN7L1, ATXN7L2, ATXN7L3, ATXN7L3B,
AUH, AUNIP, AUP1, AURKA, AURKAIP1, AURKB, AVL9, AVPI1, AXDND1, AXIN1, AZI2, AZIN1, AZIN2, B2M, B3GALNT2, B3GALT6, B3GAT3, B3GNT2, B3GNT4, B3GNT5, B3GNT8, B4GALNT1, B4GALNT4, B4GALT1, B4GALT2,
B4GALT3, B4GALT4, B4GALT5, B4GALT7, B4GAT1, B9D1, B9D2, BABAM1, BABAM2, BACE1, BACE2, BACH1, BAD, BAG1, BAG2, BAG3, BAG4, BAG5, BAG6, BAHCC1, BAHD1, BAIAP2, BAIAP2L1, BAIAP3, BAK1,
BAMBI, BANF1, BANP, BAP1, BAP18, BARD1, BARX2, BASP1, BATF, BAX, BAZ1A, BAZ1B, BAZ2A, BAZ2B, BBC3, BBIP1, BBLN, BBOF1, BBS1, BBS10, BBS12, BBS2, BBS4, BBS7, BBS9,
BBX, BCAP29, BCAP31, BCAR1, BCAR3, BCAS1, BCAS2, BCAS3, BCAT1, BCAT2, BCCIP, BCDIN3D, BCKDHA, BCKDHB, BCKDK, BCL10, BCL11B, BCL2, BCL2L1, BCL2L11, BCL2L12, BCL2L13, BCL2L2, BCL3, BCL6,
BCL7A, BCL7B, BCL7C, BCL9, BCL9L, BCLAF1, BCOR, BCORL1, BCR, BCS1L, BDKRB2, BDP1, BECN1, BEGAIN, BEND3, BEND6, BET1, BET1L, BEX2, BEX3, BEX4, BFAR, BFSP1, BHLHE40, BHLHE41,
BICD1, BICD2, BICDL1, BICRA, BICRAL, BID, BIK, BIN1, BIN3, BIRC2, BIRC3, BIRC5, BIRC6, BIVM, BIVM-ERCC5, BKGD, BLCAP, BLM, BLMH, BLNK, BLOC1S1, BLOC1S2, BLOC1S3, BLOC1S5, BLOC1S5-TXNDC5,
BLOC1S6, BLTP1, BLTP2, BLTP3A, BLTP3B, BLVRA, BLVRB, BLZF1, BMERB1, BMI1, BMP2K, BMP5, BMP6, BMP7, BMP8B, BMPR1A, BMPR2, BMS1, BNIP1, BNIP2, BNIP3, BNIP3L, BOD1, BOD1L1, BOLA1,
BOLA3, BOP1, BORA, BORCS5, BORCS6, BORCS7, BORCS7-ASMT, BORCS8, BPGM, BPHL, BPNT1, BPNT2, BPTF, BRAF, BRAP, BRAT1, BRCA1, BRCA2, BRCC3, BRD1, BRD10, BRD2, BRD3, BRD3OS, BRD4,
BRD7, BRD8, BRD9, BRF1, BRF2, BRI3, BRI3BP, BRINP1, BRINP2, BRIP1, BRIX1, BRK1, BRME1, BRMS1, BRMS1L, BROX, BRPF1, BRPF3, BRSK1, BRWD1, BRWD3, BSCL2, BSDC1, BSG, BSN,
BST2, BTAF1, BTBD1, BTBD10, BTBD19, BTBD2, BTBD3, BTBD6, BTBD7, BTBD8, BTBD9, BTC, BTD, BTF3, BTF3L4, BTG1, BTG2, BTG3, BTK, BTN2A1, BTN2A2, BTN3A1, BTN3A2, BTNL9, BTRC,
BUB1, BUB1B, BUB3, BUD13, BUD23, BUD31, BYSL, BZW1, BZW2, C10orf143, C11orf21, C11orf24, C11orf65, C11orf68, C11orf71, C11orf91, C11orf96, C11orf98, C12orf43, C12orf57, C12orf60, C12orf76, C14orf119, C14orf132, C14orf39,
C14orf93, C15orf40, C15orf61, C16orf46, C16orf86, C16orf95, C17orf100, C17orf58, C17orf67, C17orf75, C18orf21, C18orf32, C18orf54, C19orf12, C19orf25, C19orf33, C19orf38, C19orf44, C19orf47, C19orf48P, C19orf53, C19orf67, C19orf73, C19orf81, C1D,
C1GALT1, C1GALT1C1, C1GALT1C1L, C1orf116, C1orf122, C1orf159, C1orf174, C1orf21, C1orf216, C1orf35, C1orf50, C1orf52, C1orf53, C1orf56, C1orf74, C1orf94, C1QBP, C1QL4, C1QTNF6, C1RL, C2, C20orf144, C20orf96, C21orf58, C21orf91,
C22orf23, C22orf39, C22orf46P, C2CD2, C2CD2L, C2CD3, C2CD4A, C2CD4B, C2CD5, C2orf15, C2orf42, C2orf68, C2orf69, C2orf76, C2orf81, C2orf92, C3, C3orf18, C3orf38, C3orf52, C4orf33, C4orf36, C4orf46, C5AR1, C5AR2,
C5orf15, C5orf22, C5orf24, C5orf34, C5orf58, C5orf63, C6orf120, C6orf132, C6orf136, C6orf141, C6orf47, C6orf52, C6orf62, C7orf25, C8G, C8orf33, C8orf44, C8orf58, C8orf76, C8orf82, C8orf88, C9, C9orf40, C9orf43, C9orf72,
C9orf78, C9orf85, CA11, CA13, CA8, CAAP1, CAB39, CAB39L, CABIN1, CABLES2, CACFD1, CACHD1, CACNA1G, CACNA2D2, CACNB1, CACNB3, CACTIN, CACUL1, CACYBP, CAD, CADM2, CAGE1, CALB1, CALCOCO1, CALCOCO2,
CALD1, CALM1, CALM2, CALM3, CALN1, CALR, CALR3, CALU, CAMK1, CAMK2D, CAMK2G, CAMK2N2, CAMKK1, CAMKK2, CAMKMT, CAMLG, CAMSAP1, CAMSAP2, CAMTA1, CAMTA2, CAND1, CAND2, CANT1, CANX, CAP1,
CAPG, CAPN1, CAPN10, CAPN15, CAPN5, CAPN7, CAPNS1, CAPRIN1, CAPRIN2, CAPS2, CAPZA1, CAPZA2, CAPZB, CARD10, CARD14, CARD19, CARD8, CARF, CARHSP1, CARINH, CARM1, CARMIL1, CARMIL3, CARNMT1, CARS1,
CARS2, CASC3, CASD1, CASK, CASKIN2, CASP10, CASP2, CASP3, CASP6, CASP7, CASP8, CASP9, CAST, CASTOR1, CASTOR2, CASTOR3P, CAT, CATSPERD, CATSPERE, CATSPERG, CAV2, CBARP, CBFA2T2, CBFA2T3, CBFB,
CBL, CBLB, CBLL1, CBLN1, CBLN3, CBR1, CBR4, CBX1, CBX2, CBX3, CBX4, CBX5, CBX6, CBX7, CBX8, CBY1, CC2D1A, CC2D1B, CC2D2B, CCAR1, CCAR2, CCDC102B, CCDC106, CCDC107, CCDC112,
CCDC117, CCDC12, CCDC120, CCDC121, CCDC124, CCDC125, CCDC126, CCDC127, CCDC134, CCDC136, CCDC137, CCDC138, CCDC14, CCDC142, CCDC144NL, CCDC146, CCDC148, CCDC15, CCDC150, CCDC152, CCDC157, CCDC159, CCDC163, CCDC169, CCDC171,
CCDC174, CCDC18, CCDC186, CCDC191, CCDC22, CCDC24, CCDC25, CCDC28A, CCDC28A-AS1, CCDC28B, CCDC3, CCDC32, CCDC33, CCDC34, CCDC38, CCDC40, CCDC43, CCDC47, CCDC51, CCDC57, CCDC59, CCDC61, CCDC66, CCDC69, CCDC7,
CCDC71, CCDC71L, CCDC77, CCDC78, CCDC8, CCDC80, CCDC82, CCDC83, CCDC85B, CCDC85C, CCDC86, CCDC87, CCDC88A, CCDC88B, CCDC88C, CCDC9, CCDC90B, CCDC91, CCDC92, CCDC93, CCDC97, CCDC9B, CCHCR1, CCM2, CCN1,
CCN2, CCNA2, CCNB1, CCNB1IP1, CCNB2, CCNB3, CCNC, CCND1, CCND2, CCND3, CCNDBP1, CCNE1, CCNE2, CCNF, CCNG1, CCNG2, CCNH, CCNI, CCNJ, CCNJL, CCNK, CCNL1, CCNL2, CCNO, CCNQ,
CCNT1, CCNT2, CCNY, CCNYL1, CCP110, CCPG1, CCRL2, CCS, CCSAP, CCSER1, CCSER2, CCT2, CCT3, CCT4, CCT5, CCT6A, CCT6B, CCT7, CCT8, CCZ1, CCZ1B, CD151, CD164, CD164L2, CD19,
CD2AP, CD2BP2, CD320, CD33, CD40, CD46, CD47, CD52, CD53, CD55, CD58, CD59, CD63, CD68, CD69, CD70, CD72, CD81, CD82, CD83, CD99, CD99L2, CDADC1, CDAN1, CDC123,
CDC14A, CDC14B, CDC16, CDC20, CDC20B, CDC23, CDC25A, CDC25B, CDC25C, CDC26, CDC27, CDC34, CDC37, CDC37L1, CDC40, CDC42, CDC42BPA, CDC42BPB, CDC42BPG, CDC42EP1, CDC42EP2, CDC42EP3, CDC42EP4, CDC42SE1, CDC42SE2,
CDC45, CDC50A, CDC5L, CDC6, CDC7, CDC73, CDCA2, CDCA3, CDCA4, CDCA5, CDCA7, CDCA7L, CDCA8, CDCP1, CDH1, CDH24, CDHR2, CDHR3, CDIN1, CDIPT, CDK1, CDK10, CDK11A, CDK11B, CDK12,
CDK13, CDK16, CDK17, CDK18, CDK19, CDK2, CDK20, CDK2AP1, CDK2AP2, CDK4, CDK5, CDK5RAP1, CDK5RAP2, CDK5RAP3, CDK6, CDK7, CDK8, CDK9, CDKAL1, CDKL1, CDKL3, CDKL5, CDKN1A, CDKN1B, CDKN1C,
CDKN2A, CDKN2AIP, CDKN2B, CDKN2C, CDKN2D, CDKN3, CDNF, CDON, CDPF1, CDR2, CDR2L, CDS1, CDS2, CDT1, CDV3, CDYL, CEBPA, CEBPB, CEBPG, CEBPZ, CEBPZOS, CELF1, CELF4, CELSR2, CELSR3,
CEMIP, CEMIP2, CEMP1, CENATAC, CENPA, CENPB, CENPBD1P, CENPC, CENPE, CENPF, CENPH, CENPI, CENPK, CENPL, CENPM, CENPN, CENPO, CENPP, CENPQ, CENPS, CENPS-CORT, CENPT, CENPU, CENPV, CENPW,
CENPX, CEP104, CEP120, CEP126, CEP128, CEP131, CEP135, CEP15, CEP152, CEP162, CEP164, CEP170, CEP170B, CEP19, CEP192, CEP20, CEP250, CEP290, CEP295, CEP350, CEP41, CEP43, CEP44, CEP55, CEP57,
CEP57L1, CEP63, CEP68, CEP70, CEP72, CEP76, CEP78, CEP83, CEP85, CEP85L, CEP89, CEP95, CEP97, CEPT1, CERK, CERS2, CERS4, CERS5, CERS6, CERT1, CES2, CETN2, CETN3, CFAP119, CFAP184,
CFAP20, CFAP20DC, CFAP210, CFAP263, CFAP298, CFAP298-TCP10L, CFAP299, CFAP36, CFAP410, CFAP418, CFAP43, CFAP45, CFAP52, CFAP57, CFAP58, CFAP61, CFAP68, CFAP69, CFAP70, CFAP96, CFAP97, CFAP97D1, CFAP99, CFD, CFDP1,
CFH, CFL1, CFL2, CFLAR, CGAS, CGGBP1, CGRRF1, CHAC1, CHAC2, CHAF1A, CHAF1B, CHAMP1, CHCHD1, CHCHD10, CHCHD2, CHCHD3, CHCHD4, CHCHD5, CHCHD7, CHCT1, CHD1, CHD1L, CHD2, CHD4, CHD6,
CHD7, CHD8, CHD9, CHDH, CHEK1, CHEK2, CHERP, CHFR, CHIC2, CHID1, CHKA, CHKB, CHKB-CPT1B, CHLSN, CHM, CHML, CHMP1A, CHMP1B, CHMP2A, CHMP2B, CHMP3, CHMP4A, CHMP4B, CHMP4C, CHMP5,
CHMP6, CHMP7, CHN2, CHORDC1, CHP1, CHPF, CHPF2, CHPT1, CHRAC1, CHRNA5, CHST10, CHST11, CHST12, CHST14, CHST15, CHST2, CHST8, CHSY1, CHTF18, CHTF8, CHUK, CHURC1, CHURC1-FNTB, CIAO1, CIAO2A,
CIAO2B, CIAO3, CIAPIN1, CIART, CIB1, CIB2, CIC, CILK1, CIMAP3, CIMIP6, CINP, CIP2A, CIPC, CIRBP, CIRSR, CISD1, CISD2, CISD3, CISH, CIT, CITED2, CITED4, CIZ1, CKAP2, CKAP2L,
CKAP5, CKB, CKLF, CKLF-CMTM1, CKS1B, CKS2, CLASP1, CLASP2, CLASRP, CLBA1, CLCC1, CLCF1, CLCN2, CLCN3, CLCN4, CLCN5, CLCN6, CLCN7, CLDN12, CLDN23, CLDN3, CLDN6, CLDN7, CLDND1, CLDND2,
CLEC16A, CLGN, CLHC1, CLIC1, CLIC2, CLIC4, CLINT1, CLIP1, CLIP2, CLK1, CLK2, CLK3, CLK4, CLN3, CLN5, CLN6, CLN8, CLNS1A, CLOCK, CLP1, CLPB, CLPP, CLPTM1, CLPTM1L, CLPX,
CLSPN, CLSTN1, CLSTN2, CLSTN3, CLTA, CLTB, CLTC, CLTCL1, CLU, CLUH, CLUL1, CLYBL, CMAS, CMBL, CMC1, CMC2, CMC4, CMPK1, CMPK2, CMSS1, CMTM3, CMTM4, CMTM6, CMTR1, CMTR2,
CNBD2, CNBP, CNDP2, CNEP1R1, CNGA1, CNGA4, CNIH1, CNIH3, CNIH4, CNKSR1, CNKSR3, CNN1, CNN2, CNNM2, CNNM3, CNNM4, CNOT1, CNOT10, CNOT11, CNOT12, CNOT2, CNOT3, CNOT4, CNOT6, CNOT6L,
CNOT7, CNOT8, CNOT9, CNP, CNPPD1, CNPY2, CNPY3, CNPY4, CNST, CNTD1, CNTRL, CNTROB, COA1, COA3, COA4, COA5, COA6, COA7, COA8, COASY, COBL, COBLL1, COCH, COG1, COG2,
COG3, COG4, COG5, COG6, COG7, COG8, COIL, COL12A1, COL18A1, COL4A3, COL4A4, COL4A5, COL4A6, COL5A1, COL6A1, COL7A1, COLEC11, COLGALT1, COLGALT2, COMMD1, COMMD10, COMMD2, COMMD3, COMMD3-BMI1, COMMD4,
COMMD5, COMMD6, COMMD7, COMMD8, COMMD9, COMT, COMTD1, COP1, COPA, COPB1, COPB2, COPE, COPG1, COPG2, COPRS, COPS2, COPS3, COPS4, COPS5, COPS6, COPS7A, COPS7B, COPS8, COPS9, COPZ1,
COQ10A, COQ10B, COQ2, COQ3, COQ4, COQ5, COQ6, COQ7, COQ8A, COQ8B, COQ9, CORO1A, CORO1B, CORO1C, CORO2A, CORO6, CORO7, CORO7-PAM16, COTL1, COX10, COX11, COX14, COX15, COX16, COX17,
COX18, COX19, COX20, COX4I1, COX5A, COX5B, COX6A1, COX6B1, COX6C, COX7A2, COX7A2L, COX7B, COX7C, COX8A, COXFA4, CPAMD8, CPAP, CPD, CPEB2, CPEB3, CPEB4, CPED1, CPLANE2, CPNE1, CPNE2,
CPNE3, CPNE7, CPNE8, CPOX, CPPED1, CPQ, CPS1, CPSF1, CPSF2, CPSF3, CPSF4, CPSF6, CPSF7, CPT1A, CPT2, CPTP, CPVL, CR1L, CRACR2A, CRACR2B, CRADD, CRAMP1, CRAT, CRBN, CRCP,
CREB1, CREB3, CREB3L1, CREB3L2, CREB3L4, CREBBP, CREBL2, CREBRF, CREBZF, CREG1, CRELD1, CRELD2, CREM, CRHR1, CRIP1, CRIPAK, CRIPT, CRISPLD2, CRK, CRKL, CRLF3, CRLS1, CRNKL1, CROT, CRPPA,
CRTAP, CRTC1, CRTC2, CRTC3, CRY1, CRY2, CRYBG1, CRYBG2, CRYBG3, CRYL1, CRYZ, CRYZL1, CS, CSAD, CSAG1, CSDE1, CSE1L, CSF3, CSGALNACT2, CSK, CSKMT, CSMD1, CSNK1A1, CSNK1D, CSNK1E,
CSNK1G1, CSNK1G2, CSNK1G3, CSNK2A1, CSNK2A2, CSNK2B, CSPP1, CSRNP1, CSRNP2, CSRP1, CSRP2, CST3, CSTB, CSTF1, CSTF2, CSTF2T, CSTF3, CSTPP1, CT55, CT83, CTBP1, CTBP2, CTBS, CTC1, CTCF,
CTCFL, CTDNEP1, CTDP1, CTDSP1, CTDSP2, CTDSPL, CTDSPL2, CTH, CTIF, CTNNA1, CTNNAL1, CTNNB1, CTNNBIP1, CTNNBL1, CTNND1, CTNS, CTPS1, CTPS2, CTR9, CTSA, CTSB, CTSC, CTSD, CTSF, CTSH,
CTSL, CTSZ, CTTN, CTTNBP2NL, CTU1, CTU2, CUEDC1, CUEDC2, CUL1, CUL2, CUL3, CUL4A, CUL4B, CUL5, CUL7, CUL9, CUTA, CUTC, CUX1, CWC15, CWC22, CWC25, CWC27, CWF19L1, CWF19L2,
CX3CL1, CXCL2, CXCL3, CXCR4, CXorf38, CXorf58, CXXC1, CXXC5, CYB561, CYB561A3, CYB561D1, CYB561D2, CYB5A, CYB5B, CYB5D1, CYB5D2, CYB5R1, CYB5R2, CYB5R4, CYB5R5, CYBA, CYBC1, CYBRD1, CYC1, CYCS,
CYFIP1, CYFIP2, CYLD, CYP1B1, CYP20A1, CYP2E1, CYP2R1, CYP2U1, CYP3A5, CYP46A1, CYP4V2, CYP51A1, CYREN, CYRIA, CYRIB, CYSRT1, CYSTM1, CYTH1, CYTH2, CYTH3, CZIB, D2HGDH, DAAM1, DAB1, DAB2,
DACT3, DAD1, DAG1, DAGLB, DALRD3, DAP, DAP3, DAPK1, DAPK3, DAPP1, DARS1, DARS2, DAXX, DAZAP1, DAZAP2, DBF4, DBF4B, DBI, DBN1, DBNDD2, DBNL, DBP, DBR1, DBT, DCAF1,
DCAF10, DCAF11, DCAF12, DCAF13, DCAF15, DCAF16, DCAF17, DCAF4, DCAF4L2, DCAF5, DCAF6, DCAF7, DCAF8, DCAKD, DCBLD2, DCK, DCLRE1A, DCLRE1B, DCLRE1C, DCP1A, DCP1B, DCP2, DCPH1, DCPS, DCTD,
DCTN1, DCTN2, DCTN3, DCTN4, DCTN5, DCTN6, DCTPP1, DCUN1D1, DCUN1D2, DCUN1D3, DCUN1D4, DCUN1D5, DCXR, DDA1, DDB1, DDB2, DDHD1, DDHD2, DDI2, DDIAS, DDIT3, DDIT4, DDOST, DDR1, DDR2,
DDRGK1, DDX1, DDX10, DDX11, DDX17, DDX18, DDX19A, DDX19B, DDX21, DDX23, DDX24, DDX25, DDX27, DDX28, DDX31, DDX39A, DDX39B, DDX3X, DDX41, DDX42, DDX46, DDX47, DDX49, DDX5, DDX50,
DDX51, DDX52, DDX54, DDX55, DDX56, DDX59, DDX6, DDX60L, DEAF1, DECR1, DECR2, DEDD, DEDD2, DEF6, DEF8, DEFB133, DEGS1, DEK, DELE1, DEMA1, DENND10, DENND1A, DENND2B, DENND3, DENND4A,
DENND4B, DENND4C, DENND5A, DENND6A, DENND6B, DENR, DEPDC1, DEPDC1B, DEPDC4, DEPDC5, DEPDC7, DEPP1, DEPTOR, DERA, DERL1, DERL2, DERPC, DESI1, DESI2, DET1, DEUP1, DEXI, DFFA, DFFB, DGAT1,
DGAT2, DGCR2, DGCR6L, DGCR8, DGKA, DGKD, DGKE, DGKG, DGKQ, DGKZ, DGLUCY, DGUOK, DHCR24, DHCR7, DHDDS, DHDH, DHFR, DHFR2, DHODH, DHPS, DHRS1, DHRS11, DHRS12, DHRS13, DHRS2,
DHRS3, DHRS4, DHRS4L2, DHRS7, DHRS7B, DHRSX, DHTKD1, DHX15, DHX16, DHX29, DHX30, DHX32, DHX33, DHX34, DHX35, DHX36, DHX37, DHX38, DHX40, DHX57, DHX58, DHX8, DHX9, DIABLO, DIAPH1,
DIAPH2, DIAPH3, DICER1, DIDO1, DIMT1, DIO2, DIP2A, DIP2B, DIPK1A, DIPK1B, DIPK2A, DIS3, DIS3L, DIS3L2, DISP2, DISP3, DIXDC1, DKC1, DKK1, DKKL1, DLAT, DLC1, DLD, DLEU1, DLG1,
DLG2, DLG3, DLG4, DLG5, DLGAP4, DLGAP5, DLL1, DLL4, DLST, DLX1, DLX2, DLX3, DLX4, DMAC2, DMAC2L, DMAP1, DMC1, DMD, DMGDH, DMKN, DMTF1, DMTN, DMWD, DMXL1, DMXL2,
DNA2, DNAAF1, DNAAF10, DNAAF19, DNAAF3, DNAAF4, DNAAF5, DNAAF6, DNAAF8, DNAAF9, DNAH14, DNAH2, DNAH7, DNAH8, DNAI1, DNAI4, DNAI7, DNAJA1, DNAJA2, DNAJA3, DNAJB1, DNAJB11, DNAJB12, DNAJB14, DNAJB2,
DNAJB4, DNAJB5, DNAJB6, DNAJB9, DNAJC1, DNAJC10, DNAJC12, DNAJC13, DNAJC14, DNAJC16, DNAJC17, DNAJC19, DNAJC2, DNAJC21, DNAJC24, DNAJC25, DNAJC25-GNG10, DNAJC27, DNAJC28, DNAJC3, DNAJC30, DNAJC4, DNAJC5, DNAJC6, DNAJC7,
DNAJC8, DNAJC9, DNAL1, DNAL4, DNALI1, DNASE1, DNASE1L1, DNASE2, DNLZ, DNM1, DNM1L, DNM2, DNM3, DNMBP, DNMT1, DNMT3A, DNMT3B, DNPEP, DNPH1, DNTTIP1, DNTTIP2, DOCK11, DOCK2, DOCK4, DOCK5,
DOCK6, DOCK7, DOCK8, DOCK9, DOHH, DOK1, DOK4, DOLK, DOLPP1, DONSON, DOP1A, DOP1B, DORIP1, DPAGT1, DPCD, DPF1, DPF2, DPF3, DPH1, DPH2, DPH3, DPH5, DPH6, DPH7, DPM1,
DPM2, DPM3, DPP3, DPP7, DPP8, DPP9, DPY19L1, DPY19L3, DPY19L4, DPY30, DPYSL2, DR1, DRAM1, DRAM2, DRAP1, DRAXIN, DRC10, DRC3, DRC4, DRC8, DRC9, DRG1, DRG2, DROSHA, DSC2,
DSCC1, DSCR4, DSCR8, DSE, DSG2, DSN1, DSP, DST, DSTN, DSTYK, DTD1, DTD2, DTL, DTNA, DTNBP1, DTWD1, DTWD2, DTX3L, DTYMK, DUS1L, DUS2, DUS3L, DUS4L, DUSP1, DUSP10,
DUSP11, DUSP12, DUSP13B, DUSP14, DUSP16, DUSP18, DUSP19, DUSP2, DUSP22, DUSP23, DUSP28, DUSP3, DUSP4, DUSP5, DUSP6, DUSP7, DUSP8, DUT, DVL1, DVL2, DVL3, DXO, DYM, DYNC1H1, DYNC1I2,
DYNC1LI1, DYNC1LI2, DYNC2H1, DYNC2I1, DYNC2I2, DYNC2LI1, DYNLL1, DYNLL2, DYNLRB1, DYNLRB2, DYNLT1, DYNLT2, DYNLT2B, DYNLT3, DYRK1A, DYRK2, DYRK3, DYRK4, DZANK1, DZIP1L, DZIP3, E2F1, E2F2, E2F3, E2F4,
E2F5, E2F6, E2F7, E2F8, E4F1, EAF1, EAF2, EAPP, EARS2, EBAG9, EBNA1BP2, EBP, EBPL, ECD, ECE1, ECE2, ECH1, ECHDC1, ECHDC2, ECHDC3, ECI1, ECI2, ECM1, ECPAS, ECSIT,
ECT2, EDARADD, EDC3, EDC4, EDEM1, EDEM2, EDEM3, EDF1, EDN2, EDRF1, EEA1, EED, EEF1A1, EEF1AKMT1, EEF1AKMT2, EEF1AKMT3, EEF1AKMT4, EEF1AKMT4-ECE2, EEF1B2, EEF1D, EEF1E1, EEF1E1-BLOC1S5, EEF1G, EEF2, EEF2K,
EEF2KMT, EEFSEC, EEIG1, EEIG2, EEPD1, EFCAB11, EFCAB12, EFCAB13, EFCAB14, EFCAB6, EFCAB7, EFEMP2, EFHB, EFHC1, EFHC2, EFHD2, EFL1, EFNA1, EFNA3, EFNA4, EFNB1, EFNB2, EFNB3, EFR3A, EFR3B,
EFTUD2, EGF, EGFL7, EGFR, EGLN2, EGLN3, EGR1, EGR3, EGR4, EHBP1, EHBP1L1, EHD1, EHD2, EHD4, EHHADH, EHMT1, EHMT2, EI24, EID1, EID2B, EIF1, EIF1AD, EIF1AX, EIF1B, EIF2A,
EIF2AK1, EIF2AK2, EIF2AK3, EIF2AK4, EIF2B1, EIF2B2, EIF2B3, EIF2B4, EIF2B5, EIF2D, EIF2S1, EIF2S2, EIF2S3, EIF3A, EIF3B, EIF3D, EIF3E, EIF3F, EIF3G, EIF3H, EIF3I, EIF3J, EIF3K, EIF3L, EIF3M,
EIF4A1, EIF4A2, EIF4A3, EIF4B, EIF4E, EIF4E1B, EIF4E2, EIF4EBP2, EIF4ENIF1, EIF4G1, EIF4G2, EIF4G3, EIF4H, EIF5, EIF5A, EIF5A2, EIF5B, EIF6, EIPR1, ELAC1, ELAC2, ELAPOR2, ELAVL1, ELF1, ELF2
